# putrescine metabolic process

Organism: Macaca mulatta
Source: Gene Ontology annotations
Aspect: biological process
Evidence codes: IBA biological aspect of ancestor; IEA electronic annotation

The chemical reactions and pathways involving putrescine, 1,4-diaminobutane; putrescine can be formed by decarboxylation of ornithine and is the metabolic precursor of spermidine and spermine.

Genes annotated directly (1):
- AOC1 (amine oxidase copper containing 1): involved in, IBA; IEA

Further genes annotated to more specific terms (7):
- A0A5F8AC01
- AZIN1 (antizyme inhibitor 1)
- AZIN2 (antizyme inhibitor 2)
- LOC705256 (antizyme inhibitor 2-like)
- MTG1 (mitochondrial ribosome associated GTPase 1)
- ODC1 (ornithine decarboxylase 1)
- SAT1 (spermidine/spermine N1-acetyltransferase 1)

Identifier: GO:0009445
Synonyms: putrescine metabolism
Parent terms: is a polyamine metabolic process
Child terms with annotated genes: putrescine biosynthetic process (6); putrescine catabolic process (2)
